Post-capillary venules, NA
Homo sapiens, singleCellBase

Papers: Intra-and Inter-cellular Rewiring of Human Colon during Uicerative Colitis
Tissue: NA

Markers, PMID 31348891 (42):
- TLL1 (tolloid like 1)
- BCL6B (BCL6B transcription repressor)
- SNCG (synuclein gamma)
- FAM167B (family with sequence similarity 167 member B)
- SELP (selectin P)
- ADGRG6 (adhesion G protein-coupled receptor G6)
- JAM2 (junctional adhesion molecule 2)
- RAB3C (RAB3C, member RAS oncogene family)
- IL33 (interleukin 33)
- CLU (clusterin)
- APLNR (apelin receptor)
- RASSF9 (Ras association domain family member 9)
- ZNF385D (zinc finger protein 385D)
- SELE (selectin E)
- PALMD (palmdelphin)
- HHEX (hematopoietically expressed homeobox)
- PLVAP (plasmalemma vesicle associated protein)
- MYC (MYC proto-oncogene, bHLH transcription factor)
- CPE (carboxypeptidase E)
- PLA1A (phospholipase A1 member A)
- CLDN5 (claudin 5)
- LINC01013 (long independently transcribed non-coding RNA 1013)
- CYP1B1 (cytochrome P450 family 1 subfamily B member 1)
- NALF1 (NALCN channel auxiliary factor 1)
- ECSCR (endothelial cell surface expressed chemotaxis and apoptosis regulator)
- IGFBP7 (insulin like growth factor binding protein 7)
- RAMP2 (receptor activity modifying protein 2)
- CDH5 (cadherin 5)
- VWF (von Willebrand factor)
- GNG11 (G protein subunit gamma 11)
- AC011526.1
- RAMP3 (receptor activity modifying protein 3)
- ACKR1 (atypical chemokine receptor 1 (Duffy blood group))
- MEOX1 (mesenchyme homeobox 1)
- KRT222 (keratin 222)
- EGFL7 (EGF like domain multiple 7)
- MADCAM1 (mucosal vascular addressin cell adhesion molecule 1)
- MEOX2 (mesenchyme homeobox 2)
- VEGFC (vascular endothelial growth factor C)
- LMO2 (LIM domain only 2)
- ERG (ETS transcription factor ERG)
- GALNT15 (polypeptide N-acetylgalactosaminyltransferase 15)
